Organism: Homo sapiens
Source: DisGeNET, curated associations
Class: Neoplastic Process

Associated genes (11):
- AR (androgen receptor): score 0.40; CTD; 1 papers
- GSTP1 (glutathione S-transferase pi 1): score 0.40; CTD; 1 papers
- PTEN (phosphatase and tensin homolog): score 0.36; CTD; 2 papers
- CDKN1B (cyclin dependent kinase inhibitor 1B): score 0.32; CTD; 1 papers
- PIM1 (Pim-1 proto-oncogene, serine/threonine kinase): score 0.32; CTD; 1 papers
- DNMT1 (DNA methyltransferase 1): score 0.31; CTD; 1 papers
- CDH1 (cadherin 1): score 0.30; CTD; 1 papers
- ESR1 (estrogen receptor 1): score 0.30; CTD; 1 papers
- ESR2 (estrogen receptor 2): score 0.30; CTD; 1 papers
- MT2A (metallothionein 2A): score 0.30; CTD; 1 papers
- TOP2B (DNA topoisomerase II beta): score 0.30; CTD; 1 papers

Disease: Prostatic Intraepithelial Neoplasias
UMLS: C0282612
